Gene-disease associations from all sources, text mining included, DisGeNET
Organism: Homo sapiens

ASPERGILLOSIS, SUSCEPTIBILITY TO: CLEC1A
ASSAY FOR TACROLIMUS: CYP3A4, CYP3A5
ASTHMA AND ATOPY, SUSCEPTIBILITY TO: PLA2G7
ASTHMA AND NASAL POLYPS: IL6
ASTHMA, SUSCEPTIBILITY TO (finding): HNMT, IL13, SEC23B, TH2LCRR
ASTHMA-RELATED TRAITS, SUSCEPTIBILITY TO, 2: NPSR1, NPSR1-AS1
ASTHMA-RELATED TRAITS, SUSCEPTIBILITY TO, 5: IRAK3
ASTHMA-RELATED TRAITS, SUSCEPTIBILITY TO, 7: CHI3L1
ASTROCYTOMA, LOW-GRADE, SOMATIC: BRAF
ATAXIA AND POLYNEUROPATHY, ADULT-ONSET: ATP6
ATAXIA AND RETINITIS PIGMENTOSA WITH ISOLATED VITAMIN E DEFICIENCY: TTPA
ATAXIA, COMBINED CEREBELLAR AND PERIPHERAL, WITH HEARING LOSS AND DIABETES MELLITUS: DNAJC3
ATAXIA, FATAL X-LINKED, WITH DEAFNESS AND LOSS OF VISION: PRPS1
ATAXIA, FRIEDREICH-LIKE, WITH ISOLATED VITAMIN E DEFICIENCY: TTPA
ATAXIA, PROGRESSIVE SEIZURES, MENTAL DETERIORATION, AND HEARING LOSS: TRNV
ATAXIA, SENSORY, AUTOSOMAL DOMINANT: RNF170
ATAXIA, SPASTIC, 1, AUTOSOMAL DOMINANT: VAMP1, TAPBPL
ATAXIA, SPASTIC, 2, AUTOSOMAL RECESSIVE (disorder): KIF1C
ATAXIA, SPASTIC, CHILDHOOD-ONSET, AUTOSOMAL RECESSIVE, WITH OPTIC ATROPHY AND MENTAL RETARDATION: SPG7, KIF1C, GJC2
ATAXIA-OCULOMOTOR APRAXIA 3: PIK3R5, TP73, APTX, ARHGAP24
ATAXIA-OCULOMOTOR APRAXIA 4: PNKP
ATAXIA-TELANGIECTASIA WITHOUT IMMUNODEFICIENCY: ATM, C11orf65
ATAXIA-TELANGIECTASIA-LIKE DISORDER 2: PCNA
ATOPIC ASTHMA, SUSCEPTIBILITY TO: MS4A2
ATOPY, SUSCEPTIBILITY TO (finding): IL4R
ATP synthase deficiency: TMEM70, ATP5F1E, TIMM23
ATRIAL FIBRILLATION, FAMILIAL, 10: SCN5A
ATRIAL FIBRILLATION, FAMILIAL, 11: GJA5
ATRIAL FIBRILLATION, FAMILIAL, 12: ABCC9
ATRIAL FIBRILLATION, FAMILIAL, 13: SCN1B
ATRIAL FIBRILLATION, FAMILIAL, 14: SCN2B
ATRIAL FIBRILLATION, FAMILIAL, 15: NUP155
ATRIAL FIBRILLATION, FAMILIAL, 16: SCN3B
ATRIAL FIBRILLATION, FAMILIAL, 17: SCN4B
ATRIAL FIBRILLATION, FAMILIAL, 18: MYL4
ATRIAL FIBRILLATION, FAMILIAL, 9: KCNJ2
ATRIAL FIBRILLATION, SOMATIC: GJA5
ATRIAL SEPTAL DEFECT 7 WITH OR WITHOUT ATRIOVENTRICULAR CONDUCTION DEFECTS: NKX2-5
ATRIAL SEPTAL DEFECT 8: CITED2
ATRIAL SEPTAL DEFECT 9: GATA6
